Therapeutic Target Database, clinical trial target

Drugs by highest clinical status
Phase 2: CCX-354 (antagonist); BMS-817399 (modulator)
Phase 1: AVE1701 (antagonist)
Discontinued in Phase 2: AZD4818 (antagonist); MLN3897 (antagonist)
Terminated: COSALANE (inhibitor)
Investigative: BX 471 (antagonist); Cosalane derivative (inhibitor); A-987306 (inhibitor)

Function: Binds to MIP-1-alpha, MIP-1-delta, RANTES, and MCP-3 and, less efficiently, to MIP-1-beta or MCP-1 and subsequently transduces a signal by increasing the intracellular calcium ions level. Responsible for affecting stem cell proliferation. Receptor for a C-C type chemokine.
Class: GPCR rhodopsin
Synonyms: SCYAR1; RANTES-R; Macrophage inflammatory protein-1 alpha receptor; Macrophage inflammatory protein 1-alpha receptor; MIP-1alpha-R; LD78 receptor; HM145; Chemokine receptor CCR1; CMKR1; CMKBR1; CD191; CCR-1; CC-CKR-1; C-C CKR-1
Gene: CCR1
Target: C-C chemokine receptor type 1 (CCR1)
